# Akathisia

Organism: Homo sapiens
Source: DisGeNET, curated associations
Class: Sign or Symptom

Associated genes (4):
- ADCYAP1 (adenylate cyclase activating polypeptide 1): score 0.30; CTD; 1 papers
- CACNA1C (calcium voltage-gated channel subunit alpha1 C): score 0.30; CTD; 1 papers
- MAPT (microtubule associated protein tau): score 0.30; CTD; 1 papers
- RAI1 (retinoic acid induced 1): score 0.30; CTD; 1 papers

UMLS: C0392156
